Transcription factor: CPEB1 (cytoplasmic polyadenylation element binding protein 1)
Species: Homo sapiens
Database: ChEA3 tissue library, pancreas
Content: genes co-expressed with the factor in samples of this tissue

Co-expressed genes (300):
SPATA4, SLC60A2P1, C10orf67, BCORP1, EYA1, RHOXF2B, EEF1A1P31, AC002429.5, RP11-179A10.2, GPLD1, RP11-123C21.2, LLNLF-187D8.1, FAM76A, NDUFAF4P2, IL5RA, CTSLP2, SYT14, ABC7-42418200C9.1, AC138517.6, LYPD4, RP11-354K4.1, CACNG2, RP1-34L19.1, BCDIN3D, CRB1,
UBTFL11, LGI1, PPIL6, TMEM239, ZNF285, RP11-628J14.1, RPS6P21, CNDP1, RP11-694O4.1, KLHL34, ARIH1, MS4A10, RP13-93L13.2, TBR1, NIFKP4, RP11-473P24.2, SPMIP2, KLLN, ANKUB1, FAM110D, MYOG, FGF8, KB-1980E6.2, CT55, MIR9-1HG,
RP5-994D16.11, RPL21P135, RP11-531F16.3, RP11-113I24.1, RP11-43P5.1, DNAJB5P1, UBTFL9, SHLD2P1, OR8B5P, AC091493.1, MS4A2, KIAA0825, CYCSP35, HTATSF1P1, AICDA, ANKRD45, MYADML, ZNF284, RP11-532L16.1, DCUN1D3, ALG14, SHCBP1L, SDHCP4, GRM3, EFR3B,
PPIAL4G, HMGN1P14, CTD-2062F14.2, AC008686.1, PGBD4, AC004386.4, ZNF723, GCM1, ZNF66, RP11-503N18.5, RP11-93O17.2, ADRB1, MARVELD2, RP5-928E24.4, EMX2, CIBAR1P1, SERBP1P1, SPATA6, CELF5, RPS2P45, AC073055.2, RP11-350G24.2, HMGB3P5, HSP90AB7P, CNR2,
TSPYL1, UBE2NL, SLC35G3, NDUFB4P2, ENO4, CDKL1, GPR85, INTS6, SERAC1, KRTAP5-4, SCRG1, RPL22P18, MTHFD2P1, OR2H2, OR7E148P, RPS3AP46, RP11-472B18.1, RP11-362F19.2, SLC25A48, RP11-104C4.6, AC090453.1, CTD-2538A21.1, RNASEH2B, ZNF72BP, ZNF92P2,
RPS3AP5, AC025263.3, LMO3, ERHP1, CMB9-14B22.1, MTND5P21, CTAGE12P, RPL6P21, CTD-3233P19.8, RP11-420K14.1, SCUBE1, RPL23AP19, SHLD2P2, RP11-307L3.2, SYT9, PPM1N, RP11-638L3.4, OTUD4P1, DASS-23B5.1, VN1R8P, RP11-329N22.2, TEDDM1, GTF2IRD2P1, CDY7P, BRD7P1,
RPL7AP69, GBP1P1, PRAMEF17, RP3-455H14.1, GNAQP1, FUCA1P1, RPGRIP1, RP11-480O10.2, RP3-341D10.1, RP11-159K7.1, CD3G, RP11-266E8.2, CTD-2299E8.1, RP5-964H19.2, PPP1R12BP1, SEC63P2, RP11-534I8.1, RP11-347H15.2, UBE2HP1, AKAP17BP, ZNF688, LARP1BP1, DLX6, TMPRSS11B, MTND2P40,
YWHAQP7, TPT1P12, RP11-548N1.1, RP11-1217F2.22, ZNF736P11Y, RP13-383K5.4, AK6P2, VEZF1P1, RP6-159A1.2, RP11-451G4.2, RHD, GDPGP1, PSMC1P3, DR1, OR7E55P, MTATP8P2, TERB1, TDRD12, NPM1P14, RPS5P7, FARSBP1, LRRC37A5P, RP11-66N5.2, EIF2S2P5, SDAD1P2,
TPT1P11, MSX1, ERCC4, RP11-382J24.2, TTC39C, SYCP3, RP11-494M8.1, KIAA1210, RP11-703I16.3, OR7E35P, MTND1P14, AC017078.1, MARK2P8, AC004938.5, SULT1A1, ERBB4, SALL3, TSPY5P, CCNL2P1, AC083899.1, CCNDBP1, MYO3B, WIF1, ERVFRD-1, ZNF519P3,
IFNL3P1, TUBB4BP7, ZNF876P, STAR, IMPDH1P6, DDX6P2, CDC42SE1, MTND4P13, RP11-383G6.4, OR7E21P, RPL7P36, RP1-292B18.1, RPS20P35, CD47, AC010733.5, AC073264.10, OPRK1, RP11-364M6.1, RP11-608O8.2, RP4-775C13.1, ELAVL3, RP11-309P22.1, MKRN9P, NAP1L1P2, ZNF733P,
PPP1R2B, ZNF492, TEX56P, ZNF98, PDGFA, RAD51AP1P1, ZNF849P, RP11-883G10.1, RP11-358L22.2, OFD1P17, TPM4P1, CFAP53, AC063976.7, USP44, RP4-791C19.1, ST13P3, HS3ST3B1, RP4-673D20.6, SLC13A1, RP11-163G10.2, GSTA9P, RP11-792A8.3, HNRNPA1P28, AC000367.1, CELF4,
GAPDHP39, RP11-342F17.2, PCNX2, RP11-154D6.2, SLC26A4, RAB12, GABBR2, HNRNPA1P47, PDIK1L, SENP2, SRGAP2B, RP11-613H2.2, RP11-21G15.1, FFAR2, GPR83, ATP8A2P2, KXD1, NPM1P11, TNIP3, PRKN, RP11-359H18.2, ZNF680P1, GAN, BNIP3P8, COPS4
